response to wounding
Sus scrofa, Gene Ontology annotations

Any process that results in a change in state or activity of a cell or an organism (in terms of movement, secretion, enzyme production, gene expression, etc.) as a result of a stimulus indicating damage to the organism.

Identifier: GO:0009611
Synonyms: physiological response to wounding
Parent terms: is a response to stress
Child terms with annotated genes: wound healing (133); response to axon injury (10); inflammatory response to wounding (9)
Aspect: biological process
Evidence codes: IBA biological aspect of ancestor; IDA direct assay; IEA electronic annotation; ISS sequence or structural similarity

Genes annotated directly (7):
- ANKRD22 (ankyrin repeat domain 22): involved in, IBA
- F2R (coagulation factor II thrombin receptor): involved in, ISS; IEA
- GJA1 (gap junction protein alpha 1): involved in, IDA (occurs in smooth muscle cell of the coronary artery) PMID:18239136
- INHBB (inhibin subunit beta B): involved in, IEA; ISS
- NRP1 (neuropilin 1): involved in, IBA
- TGFB1 (transforming growth factor beta 1): involved in, ISS; IEA
- TGFB2 (transforming growth factor beta 2): involved in, ISS

Genes annotated directly: involved in, IEA (11):
- EDNRA (endothelin receptor type A)
- KLK8 (kallikrein related peptidase 8)
- NPR2 (natriuretic peptide receptor 2)
- RIPOR1 (RHO family interacting cell polarization regulator 1)
- PDGFB (platelet derived growth factor subunit B)
- NPPC (natriuretic peptide C)
- F2 (coagulation factor II, thrombin)
- WNT1 (Wnt family member 1)
- MDK (midkine)
- TNC (tenascin C)
- ODAM (odontogenic, ameloblast associated)

Further genes annotated to more specific terms (142):
- ADAM17 (ADAM metallopeptidase domain 17)
- ADRA2A (adrenoceptor alpha 2A)
- ADRA2B (adrenoceptor alpha 2B)
- ADRA2C (adrenoceptor alpha 2C)
- ALOX15 (arachidonate 15-lipoxygenase)
- ANGPT1 (angiopoietin 1)
- ANGPT2 (angiopoietin 2)
- ANGPT4 (angiopoietin 4)
- ANGPTL1 (angiopoietin like 1)
- ANGPTL2 (angiopoietin like 2)
- ANGPTL3 (angiopoietin like 3)
- ANGPTL4 (angiopoietin like 4)
- ANGPTL6 (angiopoietin like 6)
- ANGPTL7 (angiopoietin like 7)
- ANO5 (anoctamin 5)
- APOD (apolipoprotein D)
- APOH (apolipoprotein H)
- ARHGAP24 (Rho GTPase activating protein 24)
- ARHGAP35 (Rho GTPase activating protein 35)
- ARHGEF19 (Rho guanine nucleotide exchange factor 19)
- AXL (AXL receptor tyrosine kinase)
- BLOC1S4 (biogenesis of lysosomal organelles complex 1 subunit 4)
- CCR2 (C-C motif chemokine receptor 2)
- CD34 (CD34 molecule)
- CD40LG (CD40 ligand)
- CD44 (CD44 molecule)
- CDKN1A (cyclin dependent kinase inhibitor 1A)
- CHMP1A (charged multivesicular body protein 1A)
- CHMP2A (charged multivesicular body protein 2A)
- CHMP2B (charged multivesicular body protein 2B)
- CHMP4A (charged multivesicular body protein 4A)
- CHMP5 (charged multivesicular body protein 5)
- CHMP6 (charged multivesicular body protein 6)
- CLDN1 (claudin 1)
- COL5A1 (collagen type V alpha 1 chain)
- CSPG5 (chondroitin sulfate proteoglycan 5)
- DCBLD2 (discoidin, CUB and LCCL domain containing 2)
- DDR1 (discoidin domain receptor tyrosine kinase 1)
- DSP (desmoplakin)
- DST (dystonin)
- DYSF (dysferlin)
- ENTPD1 (ectonucleoside triphosphate diphosphohydrolase 1)
- EPB41L4B (erythrocyte membrane protein band 4.1 like 4B)
- EPPK1 (epiplakin 1)
- ERBB2 (erb-b2 receptor tyrosine kinase 2)
- EVPL (envoplakin)
- F10 (coagulation factor X)
- F11 (coagulation factor XI)
- F12 (coagulation factor XII)
- F13A1 (coagulation factor XIII A chain)
- F13B (coagulation factor XIII B chain)
- F2RL1 (F2R like trypsin receptor 1)
- F2RL2 (coagulation factor II thrombin receptor like 2)
- F2RL3 (F2R like thrombin or trypsin receptor 3)
- F3 (coagulation factor III, tissue factor)
- F5 (coagulation factor V)
- F7 (coagulation factor VII)
- F8 (coagulation factor VIII)
- F9 (coagulation factor IX)
- FER1L5 (fer-1 like family member 5)
- FERMT3 (FERM domain containing kindlin 3)
- FGA (fibrinogen alpha chain)
- FGB (fibrinogen beta chain)
- FGF1 (fibroblast growth factor 1)
- FGF10 (fibroblast growth factor 10)
- FGG (fibrinogen gamma chain)
- FGL1 (fibrinogen like 1)
- FN1 (fibronectin 1)
- FZD7 (frizzled class receptor 7)
- GATA1 (GATA binding protein 1)
- GATA4 (GATA binding protein 4)
- GP1BB (glycoprotein Ib platelet subunit beta)
- GP5 (glycoprotein V platelet)
- GP9 (glycoprotein IX platelet)
- HBEGF (heparin binding EGF like growth factor)
- HGFAC (HGF activator)
- HIF1A (hypoxia inducible factor 1 subunit alpha)
- HMOX1 (heme oxygenase 1)
- HPSE (heparanase)
- HRG (histidine rich glycoprotein)
- IL6 (interleukin 6)
- INS (insulin)
- ITGA5 (integrin subunit alpha 5)
- ITGB3 (integrin subunit beta 3)
- ITPR3 (inositol 1,4,5-trisphosphate receptor type 3)
- KDR (kinase insert domain receptor)
- LOC100520680 (platelet factor 4)
- MACF1 (microtubule actin crosslinking factor 1)
- MIA3 (MIA SH3 domain ER export factor 3)
- MMP12 (matrix metallopeptidase 12)
- MORN4 (MORN repeat containing 4)
- MPIG6B (megakaryocyte and platelet inhibitory receptor G6b)
- MYH9 (myosin heavy chain 9)
- MYOZ1 (myozenin 1)
- NDNF (neuron derived neurotrophic factor)
- NFKBIZ (NFKB inhibitor zeta)
- NREP (neuronal regeneration related protein)
- P2RY1 (purinergic receptor P2Y1)
- P2RY12 (purinergic receptor P2Y12)
- PDCD10 (programmed cell death 10)
- PDGFRA (platelet derived growth factor receptor alpha)
- PDPN (podoplanin)
- PEAR1 (platelet endothelial aggregation receptor 1)
- PLCG2 (phospholipase C gamma 2)
- PLET1 (placenta expressed transcript 1)
- PLG (plasminogen)
- PPIA (peptidylprolyl isomerase A)
- PPL (periplakin)
- PROC (protein C, inactivator of coagulation factors Va and VIIIa)
- RAB3A (RAB3A, member RAS oncogene family)
- RAP2B (RAP2B, member of RAS oncogene family)
- RASA3 (RAS p21 protein activator 3)
- RHOA (ras homolog family member A)
- SARM1 (sterile alpha and TIR motif containing 1)
- SERPIND1 (serpin family D member 1)
- SMPD1 (sphingomyelin phosphodiesterase 1)
- SOD1 (superoxide dismutase 1)
- SRF (serum response factor)
- STXBP1 (syntaxin binding protein 1)
- STXBP3 (syntaxin binding protein 3)
- SYT7 (synaptotagmin 7)
- SYTL4 (synaptotagmin like 4)
- TFPI (tissue factor pathway inhibitor)
- TFPI2 (tissue factor pathway inhibitor 2)
- THBS1 (thrombospondin 1)
- TLR3 (toll like receptor 3)
- TLR4 (toll like receptor 4)
- TNF (tumor necrosis factor)
- TREM2 (triggering receptor expressed on myeloid cells 2)
- TREML1 (triggering receptor expressed on myeloid cells like 1)
- TRIM72 (tripartite motif containing 72)
- TSKU (tsukushi, small leucine rich proteoglycan)
- TUBB1 (tubulin beta 1 class VI)
- TYRO3 (TYRO3 protein tyrosine kinase)
- TYROBP (transmembrane immune signaling adaptor TYROBP)
- UBASH3B (ubiquitin associated and SH3 domain containing B)
- VEGFA (vascular endothelial growth factor A)
- VKORC1 (vitamin K epoxide reductase complex subunit 1)
- VWF (von Willebrand factor)
- WNT5A (Wnt family member 5A)
- WNT7A (Wnt family member 7A)
- YAP1 (Yes1 associated transcriptional regulator)
